Gloeobacter violaceus PCC 7421: curated Gene Ontology annotations
Source: UniProt-GOA
Evidence codes: IPI physical interaction; ISS sequence or structural similarity

glycerol kinase activity (molecular function, GO:0004370)
- glpK (Glycerol kinase): enables, ISS

identical protein binding (molecular function, GO:0042802)
- glr1343 (RCK N-terminal domain-containing protein): enables, IPI with UniProtKB:Q7NKY3 PMID:21041667
- gll0198 (Bacteriorhodopsin): enables, IPI with UniProtKB:Q7NP59 PMID:23313943
- glvI (Proton-gated ion channel): enables, IPI with UniProtKB:Q7NDN8 PMID:17167423; enables, IPI with UniProtKB:Q7NDN8 PMID:18987630; enables, IPI with UniProtKB:Q7NDN8 PMID:18987633

protein homodimerization activity (molecular function, GO:0042803)
- hemF (Oxygen-dependent coproporphyrinogen-III oxidase): enables, ISS

transaldolase activity (molecular function, GO:0004801)
- tal (Transaldolase): enables, ISS

carboxysome (cellular component, GO:0031470)
- ccmL (Carboxysome shell vertex protein CcmL): located in, ISS

glycerol metabolic process (biological process, GO:0006071)
- glpK: involved in, ISS
